Organism: Homo sapiens
Source: miEAA, miRWalk GO mature

microRNAs (42):
- hsa-let-7b-5p
- hsa-let-7i-5p
- hsa-miR-1-3p
- hsa-miR-103a-3p
- hsa-miR-10a-5p
- hsa-miR-125b-5p
- hsa-miR-130a-3p
- hsa-miR-132-3p
- hsa-miR-148b-3p
- hsa-miR-16-5p
- hsa-miR-17-5p
- hsa-miR-18a-3p
- hsa-miR-192-5p
- hsa-miR-19b-3p
- hsa-miR-206
- hsa-miR-20a-5p
- hsa-miR-21-5p
- hsa-miR-215-5p
- hsa-miR-221-3p
- hsa-miR-222-3p
- hsa-miR-23b-3p
- hsa-miR-26b-5p
- hsa-miR-296-3p
- hsa-miR-302a-3p
- hsa-miR-30c-5p
- hsa-miR-31-5p
- hsa-miR-320a-3p
- hsa-miR-324-5p
- hsa-miR-328-3p
- hsa-miR-335-5p
- hsa-miR-34a-5p
- hsa-miR-455-3p
- hsa-miR-484
- hsa-miR-488-3p
- hsa-miR-615-3p
- hsa-miR-744-3p
- hsa-miR-744-5p
- hsa-miR-877-5p
- hsa-miR-92a-3p
- hsa-miR-96-5p
- hsa-miR-98-5p
- hsa-miR-99a-5p

microRNA set: GO0007218 neuropeptide signaling pathway
